Disease: multiple system atrophy
Species: Rattus norvegicus
Database: Alliance of Genome Resources disease annotations
Description: A syndrome complex composed of three conditions which represent clinical variants of the same disease process: STRIATONIGRAL DEGENERATION; SHY-DRAGER SYNDROME; and the sporadic form of OLIVOPONTOCEREBELLAR ATROPHIES. Clinical features include autonomic, cerebellar, and basal ganglia dysfunction. Pathologic examination reveals atrophy of the basal ganglia, cerebellum, pons, and medulla, with prominent loss of autonomic neurons in the brain stem and spinal cord. (From Adams et al., Principles of Neurology, 6th ed, p1076; Baillieres Clin Neurol 1997 Apr;6(1):187-204; Med Clin North Am 1999 Mar;83(2):381-92)
Identifier: DOID:4752
Synonyms: multiple system atrophies; multiple system atrophy syndrome; multisystem atrophies; multisystem atrophy; multisystemic atrophy
Parent terms: is a synucleinopathy; is a neurodegenerative disease; is a syndrome; is a movement disease; is a basal ganglia disease; is a Primary Dysautonomias
Child terms with annotated genes: striatal degeneration 2 (1); olivopontocerebellar atrophy (11); striatonigral degeneration (2)
Evidence codes: IEA electronic annotation

Associated genes (10):
- Ambra1 (autophagy and beclin 1 regulator 1): marker via orthology, IEA based on AMBRA1 (Hsa)
- Coq2 (coenzyme Q2, polyprenyltransferase): implicated via orthology, IEA based on COQ2 (Hsa); IEA based on COQ2 (Sce)
- Fas (Fas cell surface death receptor): marker via orthology, IEA based on FAS (Hsa)
- Igf2 (insulin-like growth factor 2): marker via orthology, IEA based on IGF2 (Hsa)
- Klk6 (kallikrein related-peptidase 6): implicated via orthology, IEA based on KLK6 (Hsa)
- Mir96 (microRNA 96): marker via orthology, IEA based on MIR96 (Hsa)
- Mt3 (metallothionein 3): marker via orthology, IEA based on MT3 (Hsa)
- Slc1a1 (solute carrier family 1 member 1): marker via orthology, IEA based on SLC1A1 (Hsa)
- Slc6a6 (solute carrier family 6 member 6): marker via orthology, IEA based on SLC6A6 (Hsa)
- Snca (synuclein alpha): implicated via orthology, IEA based on SNCA (Hsa)

Further genes annotated to more specific terms (14):
Tbp, Atxn2, Atxn1, Atxn7l2, Atxn7, Atp2b3, Tbpl2, Atxn2l, Atxn7l1, Nup62, Vac14, Aptx, Pde10a, Tbpl1
